Organism: Homo sapiens
Source: miEAA, GO Annotations indirect mature

microRNAs (85):
- hsa-miR-4495
- hsa-miR-106a-5p
- hsa-miR-6744-3p
- hsa-miR-512-3p
- hsa-miR-20b-5p
- hsa-miR-5089-5p
- hsa-miR-466
- hsa-miR-520g-3p
- hsa-miR-302d-3p
- hsa-miR-483-3p
- hsa-miR-519d-3p
- hsa-miR-6514-3p
- hsa-miR-4430
- hsa-miR-520b-3p
- hsa-miR-5581-5p
- hsa-miR-6878-3p
- hsa-miR-1224-3p
- hsa-miR-190a-3p
- hsa-miR-301a-3p
- hsa-miR-6501-5p
- hsa-miR-302e
- hsa-miR-454-3p
- hsa-miR-6747-3p
- hsa-miR-526b-3p
- hsa-miR-301b-3p
- hsa-miR-6833-3p
- hsa-miR-6821-3p
- hsa-miR-302b-3p
- hsa-miR-373-3p
- hsa-miR-640
- hsa-miR-367-5p
- hsa-miR-942-5p
- hsa-miR-520c-3p
- hsa-miR-186-3p
- hsa-miR-17-5p
- hsa-miR-4763-5p
- hsa-miR-6873-3p
- hsa-miR-8485
- hsa-miR-4295
- hsa-miR-6813-3p
- hsa-miR-3652
- hsa-miR-520a-3p
- hsa-miR-511-3p
- hsa-miR-603
- hsa-miR-20a-5p
- hsa-miR-520h
- hsa-miR-504-3p
- hsa-miR-1277-5p
- hsa-miR-6778-3p
- hsa-miR-205-3p
- hsa-miR-329-3p
- hsa-miR-150-5p
- hsa-miR-6506-5p
- hsa-miR-372-3p
- hsa-miR-4297
- hsa-miR-5011-5p
- hsa-miR-1266-3p
- hsa-miR-93-5p
- hsa-miR-6790-3p
- hsa-miR-520d-3p
- hsa-miR-130b-3p
- hsa-miR-744-3p
- hsa-miR-302a-3p
- hsa-miR-4757-5p
- hsa-miR-4768-5p
- hsa-miR-6894-3p
- hsa-miR-5589-5p
- hsa-miR-1304-3p
- hsa-miR-1-3p
- hsa-miR-362-3p
- hsa-miR-520e-3p
- hsa-miR-619-5p
- hsa-miR-223-5p
- hsa-miR-3941
- hsa-miR-4423-5p
- hsa-miR-410-3p
- hsa-miR-4672
- hsa-miR-122-5p
- hsa-miR-212-5p
- hsa-miR-302c-3p
- hsa-miR-106b-5p
- hsa-miR-4731-5p
- hsa-miR-3666
- hsa-miR-130a-3p
- hsa-miR-3135b

microRNA set: leukocyte proliferation (GO:0070661)
